hydroxylamine
Homo sapiens, DSigDB

Evidence: PubChem bioassay activity

Targets (1):
- CBX1 (chromobox 1): Potency 0.006 uM
